# GCM2 (GCM transcription factor 2)

Organism: Homo sapiens
Source: ChEA3 tissue library, other lower GI
Content: genes co-expressed with the factor in samples of this tissue

Co-expressed genes (300):
NECTIN4-AS1, REV3L, FCF1P5, AC011242.5, FREM2, AC069063.1, MTR, DELEC1, TRAPPC3L, PNPLA5, RPS27P16, PPIAP10, KCNV1, ZBTB20, RP1-224A6.8, AC025750.5, MESTP1, RP11-749H20.3, GLRA1, AP002962.1, HSPA8P4, IQCF3, TECRL, AL138479.3, SNRPGP18,
PLEKHA5, SDHCP4, CYP46A1, RP11-315D13.1, ADAM32, RPL21P23, CYB5R4, CTD-2540L5.9, FBXO15, TEX35, DDHD1, CCDC169, RPL13P4, BRD7P4, BMPR1AP1, AC024560.3, ERVW-1, ARHGAP21, RP11-157K17.5, PAPOLB, ATP6V0E1P1, LHFPL5, TUBB8P1, CPN2, TMC2,
RPS4XP5, TPRXL, DYNAP, GGNBP1, CLN5, OR2AO1P, AL023806.1, FCRL5, RPL31P58, PGBD2, OR11A1, CPLANE1, ZPBP2, AC000367.1, RP11-775J23.2, TIGD1, RAB11FIP1P1, RP11-316K19.3, CCNB2P1, RP11-484L7.2, RP11-629O1.3, KCTD9P1, UBE2D3P2, RP11-406H23.5, SCGB2B2,
RP11-453N18.1, SOX5, KCNG3, AC008072.1, RP11-182I10.1, HTRA4, OSTCP8, CFAP69, KIAA0825, SHOC1, TPH2, ACSM6, KATNBL1, VPS13C, ARHGEF12, GADL1, WFDC12, SRD5A1, NXNL2, RP11-39E3.5, SLC2A3P2, ASB4, RBPMSLP, RP11-214J9.1, PTPN20,
ZNF37A, UNC80, RAD51AP1P1, B4GALNT2, ZNF670-ZNF695, WFDC11, PIK3C3, MON2, RANBP2, AC002400.1, DDX18P1, NAA11, WDFY3, EFHC1, SMG1, AKR1B15, RP11-631M21.7, CFL1P1, ZNF480, RSPRY1, USP9X, UBE2CP1, FNTA, PDGFRA, AC002543.2,
SLF2, PLCL1, DDX18P5, TAS2R3, RGR, TAS2R30, BNIP3P10, B3GAT1, RP1-37M3.8, SPATA31F1, USP53, ARL5AP2, FAM185BP, RP11-75A9.3, MTAP, MAP1LC3BP1, IGFL4, ENPP7P12, SPTLC3, DYNC2H1, RLIMP1, MYO9A, LECT2, RP3-415N12.1, RP11-493G17.4,
ZNF442, RNF150, CAPS2, HSPE1P26, RP11-536C10.3, TLR4, PTPRG, RP11-239C9.1, GCSAML, RNASEL, ALG13, ZNF621, SPATA31G1, SETP10, ITM2BP1, RP11-274J7.3, ZNF280D, ZNF37BP, RP11-95I19.2, AL596220.1, NUDT13, RP11-477E3.2, TET2, ZNF333, USP17L7,
RP11-402L5.2, RP11-71C5.2, ATXN1, PRTG, AF196972.3, POTEC, INPP4B, AC104772.1, SERPINA10, S1PR3, JTBP1, CHCHD4P5, CCDC83, ALPK1, PSMD10P1, ANGEL2, PFN1P2, TAS2R64P, HACE1, ZNF782, KYNU, TFPI, BRWD1, ZNF780A, WDR19,
ZMYM2, SPATA6L, PUS7L, AKAP13, RP11-9J18.1, FGF13, TESPA1, PPM1D, RP4-800M22.2, GREB1L, RUFY3, RALGAPA1, ATOSA, ACSM2B, RP11-455G16.1, UBR5, INTU, RP11-550I15.1, ALG10B, USP17L11, FBXO38, USP45, RNF138P1, ZDHHC15, TCF12,
TRIM33, RP4-620E11.4, AC096921.2, RUFY2, MED13L, USP34, ZNF638, STK3, HELZ, PCNX4, RP11-437B10.1, ZC3H11D, RC3H2, VPS13D, RP11-972L6.2, CLOCK, CRYBG3, NDUFA8P1, HERC4, UBR3, RP11-203I2.2, SZT2, MARK2P8, LRP1B, AP000769.1,
UGGT2, PHC3, GAPDHP49, ZNF207, ZNF254, LINC02898, ZBED6, WDR27, ZNF441, HSPE1P13, BNIP3P22, RPL7P36, RAD51B, RP11-393I2.2, FER, VNN3P, RP11-467D10.2, MAP3K4, ATR, GNPTAB, PCM1, RNF152, U51561.1, SCART1, PSME4,
NFAT5, RPS15AP16, CTTNBP2, NEBL, FAM186B, MKLN1, RP11-95J11.1, RP1-315G1.1, AC023271.1, RPS20P31, RP11-182I10.2, PRDM5, HECTD1, RP1-290F12.3, ZSCAN30, KRR1P1, CTD-2554C21.2, CBLB, ATM, ZNF493, AFF4, PIAS2, CEP43, NOPCHAP1, AMD1
